response to interferon-beta
Bos taurus, Gene Ontology annotations

Any process that results in a change in state or activity of a cell or an organism (in terms of movement, secretion, enzyme production, gene expression, etc.) as a result of an interferon-beta stimulus. Interferon-beta is a type I interferon.

Identifier: GO:0035456
Synonyms: response to fiblaferon; response to fibroblast interferon; response to interferon beta
Parent terms: is a response to cytokine
Child terms with annotated genes: cellular response to interferon-beta (7)
Aspect: biological process
Evidence codes: IBA biological aspect of ancestor; IEA electronic annotation; ISS sequence or structural similarity

Genes annotated directly (7):
- IFNAR2 (interferon alpha and beta receptor subunit 2): involved in, ISS
- A0A3Q1MA43: involved in, IBA
- XAF1 (XIAP associated factor 1): involved in, IEA
- SHFL (shiftless antiviral inhibitor of ribosomal frameshifting): involved in, IEA
- LOC112444847 (interferon-induced transmembrane protein 1): involved in, IBA
- LOC112441484 (interferon-induced transmembrane protein 3): involved in, IBA
- IKBKE (inhibitor of nuclear factor kappa B kinase subunit epsilon): involved in, IEA

Further genes annotated to more specific terms (7):
CAMK2A, IFI16, IFI47, IFNAR1, IRF1, PNPT1, TRIM6
